Organism: Homo sapiens
Source: Rat Genome Database disease ontology annotations
Evidence codes: IAGP association of genotype and phenotype

Genes annotated directly (1):
- IFIH1 (interferon induced with helicase C domain 1): IAGP from ClinVar; IAGP from OMIM; IAGP from ClinVar PMID:16199547; 4 more

Disease: immunodeficiency 95
A primary immunodeficiency disease that is characterized by the onset of recurrent and severe viral respiratory infections in infancy or early childhood and that has material basis in homozygous loss-of-function mutation in the IFIH1 gene on chromosome 2q24.
Identifier: DOID:0061065
Synonyms: IMD95
Parent terms: is a autosomal recessive disease; is a primary immunodeficiency disease
